Curated Gene Ontology annotations of one organism
Evidence codes: EXP inferred from experiment

2-methylcitrate synthase activity (molecular function, GO:0050440)
- mcsA (2-methylcitrate synthase, mitochondrial): enables, EXP PMID:19661181

citrate synthase activity (molecular function, GO:0036440)
- mcsA: enables, EXP PMID:19661181

nitrilase activity (molecular function, GO:0000257)
- Q19A54 (Nitrilase): enables, EXP PMID:21892598; enables, EXP PMID:23475593; enables, EXP PMID:20882316

extracellular region (cellular component, GO:0005576)
- HYD2 (Class I hydrophobin 2): located in, EXP PMID:15288021
- HYD1 (Class I hydrophobin 1): located in, EXP PMID:15288021

Organism: Fusarium verticillioides
